Organism: Mus musculus
Source: Mouse Genome Informatics, Mammalian Phenotype annotations of single-gene genotypes

Genes whose perturbation gives this phenotype (45):
- Wnk1 (WNK lysine deficient protein kinase 1): Wnk1<tm1.1Juha>/Wnk1<tm1.1Juha> PMID:20921400
- Gpr37l1 (G protein-coupled receptor 37-like 1): Gpr37l1<tm1d(EUCOMM)Wtsi>/Gpr37l1<tm1d(EUCOMM)Wtsi> PMID:29625592
- Thbs1 (thrombospondin 1): Thbs1<tm1Hyn>/Thbs1<tm1Hyn> PMID:19284971
- Gata5 (GATA binding protein 5): Gata5<tm1.2Nemr>/Gata5<tm1.2Nemr> PMID:26617239
- Cyp4a14 (cytochrome P450, family 4, subfamily a, polypeptide 14): Cyp4a14<tm1Jhc>/Cyp4a14<tm1Jhc> PMID:11320253
- Kras (Kras proto-oncogene, GTPase): Kras<tm1(Hras)Rdl>/Kras<tm1(Hras)Rdl> PMID:15864294
- Eln (elastin): Eln<tm1Dyl>/Eln<+> PMID:14597767
- Tlr5 (toll-like receptor 5): Tlr5<tm1Flv>/Tlr5<tm1Flv> PMID:20203013
- Irs1 (insulin receptor substrate 1): Irs1<tm1Tka>/Irs1<tm1Tka> PMID:9541510
- Cnnm4 (cyclin M4): Cnnm4<tm1b(EUCOMM)Wtsi>/Cnnm4<tm1b(EUCOMM)Wtsi> PMID:28033128
- Hras (Hras proto-oncogene, GTPase): Hras<tm2Xbr>/Hras<tm2Xbr> PMID:18483625
- Nppa (natriuretic peptide type A): Nppa<tm1Unc>/Nppa<tm1Unc> PMID:10100923
- Kcnk6 (potassium inwardly-rectifying channel, subfamily K, member 6): Kcnk6<tm1Tigm>/Kcnk6<tm1Tigm> PMID:21876070
- Nek8 (NIMA (never in mitosis gene a)-related expressed kinase 8): Nek8<m1Btlr>/Nek8<m1Btlr>
- Lrrk2 (leucine-rich repeat kinase 2): Lrrk2<tm1.1Npa>/Lrrk2<tm1.1Npa> PMID:21828077; Lrrk2<tm1.2Npa>/Lrrk2<tm1.2Npa> PMID:21828077
- Pdgfd (platelet-derived growth factor, D polypeptide): Pdgfd<tm1Ueks>/Pdgfd<tm1Ueks> PMID:27032083
- Slc4a5 (solute carrier family 4, sodium bicarbonate cotransporter, member 5): Slc4a5<tm1.1Boet>/Slc4a5<tm1.1Boet> PMID:22082831
- Ctsa (cathepsin A): Ctsa<tm1.1Avps>/Ctsa<tm1.1Avps> PMID:18391110
- Kcnn4 (potassium intermediate/small conductance calcium-activated channel, subfamily N, member 4): Kcnn4<tm1Rklr>/Kcnn4<tm1Rklr> PMID:16873714
- Abcb10 (ATP-binding cassette, sub-family B member 10): Abcb10<tm1Lex>/Abcb10<+> PMID:21788586
- P2ry14 (purinergic receptor P2Y, G-protein coupled, 14): P2ry14<tm1.1Shbg>/P2ry14<tm1.1Shbg> PMID:24993824
- Ptgs2 (prostaglandin-endoperoxide synthase 2): Ptgs2<tm1Unc>/Ptgs2<tm1Unc> PMID:19959875
- Agtr2 (angiotensin II receptor, type 2): Agtr2<tm1Tin>/Y PMID:7477267
- Prkg1 (protein kinase, cGMP-dependent, type I): Prkg1<tm1Meme>/Prkg1<tm1Meme> PMID:18448676; Prkg1<tm1.1Arte>/Prkg1<tm1.1Arte> PMID:22245782
- Drd2 (dopamine receptor D2): Drd2<tm1Low>/Drd2<tm1Low> PMID:11566895; Drd2<tm1Low>/Drd2<+> PMID:11566895
- Abcc9 (ATP-binding cassette, sub-family C member 9): Abcc9<tm1Cfb>/Abcc9<tm1Cfb> PMID:12122112
- Pdc (phosducin): Pdc<tm1Luhe>/Pdc<tm1Luhe> PMID:19959875
- Npr1 (natriuretic peptide receptor 1): Npr1<tm1Gar>/Npr1<tm1Gar> PMID:7477288; Npr1<tm1Gar>/Npr1<+> PMID:7477288
- Asl (argininosuccinate lyase): Asl<tm1Brle>/Asl<tm1Brle> PMID:22081021
- Vdr (vitamin D (1,25-dihydroxyvitamin D3) receptor): Vdr<tm1Mbd>/Vdr<tm1Mbd> PMID:12122115
- 5430431A17Rik (RIKEN cDNA 5430431A17 gene): 5430431A17Rik<em1Doca>/5430431A17Rik<em1Doca> PMID:30177572
- Nos3 (nitric oxide synthase 3, endothelial cell): Nos3<tm1Unc>/Nos3<tm1Unc> PMID:15350840
- Drd3 (dopamine receptor D3): Drd3<tm1Dac>/Drd3<tm1Dac> PMID:9691085; Drd3<tm1Dac>/Drd3<+> PMID:9691085
- Cacnb3 (calcium channel, voltage-dependent, beta 3 subunit): Cacnb3<tm1Acv>/Cacnb3<tm1Acv> PMID:12920136
- Vgf (VGF nerve growth factor inducible): Vgf<tm1Vlcg>/Vgf<tm1Vlcg> PMID:24497580
- B4galnt2 (beta-1,4-N-acetyl-galactosaminyl transferase 2): B4galnt2<tm1Jbl>/B4galnt2<tm1Jbl> PMID:23118208
- Dll1 (delta like canonical Notch ligand 1): Dll1<m1Mhda>/Dll1<+> PMID:19562077; Dll1<tm1Gos>/Dll1<+> PMID:19562077
- Fkbp1b (FK506 binding protein 1b): Fkbp1b<tm1Syf>/Fkbp1b<tm1Syf> PMID:11907581
- Cd47 (CD47 antigen (Rh-related antigen, integrin-associated signal transducer)): Cd47<tm1Fpl>/Cd47<tm1Fpl> PMID:19284971
- Galc (galactosylceramidase): Galc<m2Btlr>/Galc<m2Btlr>
- Igf1 (insulin-like growth factor 1): Igf1<tm2Ts>/Igf1<tm2Ts> PMID:8958230
- Slc2a8 (solute carrier family 2, (facilitated glucose transporter), member 8): Slc2a8<tm1Khm>/Slc2a8<tm1Khm> PMID:22822162
- Add2 (adducin 2): Add2<tm1Feb>/Add2<tm1Feb> PMID:10988280
- Drd5 (dopamine receptor D5): Drd5<tm1Sib>/Drd5<tm1Sib> PMID:12486173; Drd5<tm1Sib>/Drd5<tm1Sib> PMID:15598876
- Arhgap42 (Rho GTPase activating protein 42): Arhgap42<Gt(CE0477)Wtsi>/Arhgap42<Gt(CE0477)Wtsi> PMID:24335996

Phenotype: increased systemic arterial diastolic blood pressure
abnormal increase in the pressure in the arteries between heart beats when the heart is relaxed
Identifier: MP:0006143
Parent terms: is a increased systemic arterial blood pressure
